Set: GPR64
Species: Homo sapiens
Database: Harmonizome dataset Pathway Commons Protein-Protein Interactions
Description: adhesion G protein-coupled receptor G2. This gene encodes a member of the G protein-coupled receptor family described as an epididymis-specific transmembrane protein. The encoded protein may be proteolytically processed as it contains a motif shown to be a protein scission motif in some members of this family (PMID: 11973329). Multiple transcript variants encoding different isoforms have been found for this gene. [provided by RefSeq, Aug 2011] (NCBI Entrez Gene Database, 10149)
Link: http://www.ncbi.nlm.nih.gov/gene/10149
Set type: interacting protein
Association: protein-protein associations from low-throughput or high-throughput protein-protein interaction data
Measurement: association by data aggregation

Genes (1):
- UBC (ubiquitin C)
